ARNT (aryl hydrocarbon receptor nuclear translocator)
Homo sapiens, ChEA3 tissue library, colon

Content: genes co-expressed with the factor in samples of this tissue

Co-expressed genes (300):
CBLB, MARF1, SECISBP2L, MDFIC, DZIP1, VAMP4, GALNT15, EVC2, MIGA1, CACNA2D1, ARHGAP6, UBE4B, PLCL1, GAB1, KAT2B, NCOA1, PELI2, AKT3, ACACB, CPQ, PPP3CB, LIX1L, EEF2K, PBX1, POGZ,
AAK1, PLXDC2, PTPRM, PTPN21, PDE1A, IGF1R, GOLGA1, ZEB1, PPP1R21, PRKCA, SNX19, TBC1D1, GNAQ, PRDM2, HGSNAT, JAK1, ZDHHC17, ITSN1, ANTXR2, FNBP1, ZNF354C, DAPK1, NOX4, ABCA1, DNAJC13,
TSKS, SPATA6, FAT4, ERC1, RUNX1T1, AQP7P2, DENND4A, WDR26, BICRAL, UBE3B, ITPR1, AGO4, AQP7P3, TRAK2, NOVA1, FEZ2, PEG3, QKI, C7, F8, SYTL4, POPDC1, SLIT2, FAM13B, TMEM132C,
DDX59, ZNF160, WNK1, FYCO1, RP11-686D22.7, NR3C1, ZNF25, TAB2, NCAM2, HEATR5B, TTC28, SOS1, HLF, PHKB, ZNF652, TAB3, WAC, SOS2, PIK3CA, COL21A1, BCLAF3, TAPT1, PCDHGB3, ITSN2, LAMA2,
SIK2, TBC1D5, SUMO2P1, SESTD1, MPDZ, WWP1, MICU3, DIXDC1, KRABD3, SMAD4, LIFR, LIPI, FHL1, SH3PXD2A, DYNC1I1, RCOR3, CALD1, ABCA8, KCNIP3, EFCAB14, RAP1A, ATP8B2, MYOM1, BMPR2, PKD2,
WDFY3, HMCN1, SORCS1, ZFAND4, HTRA1, RSPRY1, CC2D2A, ZNF569, ZNF461, AFF1, EP300, TRIQK, LARGE1, FBXL5, KAT6B, TLN1, GPNMB, TACC1, TMEM65, DCHS1, MRC1, ZC3H7A, HCFC2, SLC17A7, CLIP1,
SLC25A16, SEMA3C, ARHGAP31, SMARCA2, PREX2, OPTN, CYP4B1, SETBP1, EPS15, WDR7, ANKS1B, F13A1, EFCAB13, ZNF532, TMTC1, TSC1, AFF3, GIT2, ABCA6, ADCYAP1R1, RAB11FIP1P1, PARVA, WWTR1, CALCOCO2, GNPTAB,
AOC4P, KMT2E, FZD4, SLFN12, ECM2, HERC1, MAP9, DNAAF9, RNF217, PIK3C3, HIPK3, PRKG1, TM2D1, RNF38, UBR2, TSPYL5, ITGA9, EZH1, PPM1B, ADD1, ACSM6, HS3ST2, PDGFRA, LEPR, LAYN,
CHD3, SLC16A7, ANK2, NCOA6, PPP1CB, SASH1, AFAP1, EIF4G3, DCHS2, SETD2, TWIST2, KIF13A, ARMCX1, HFM1, STARD9, IL13RA1, LRRFIP2, PHACTR2, ADGRB3, PCDHB9, UTRN, SNX33, RAB23, NBR1, WDR19,
SLC2A3P2, CRYBG3, ANKRD13A, LPP, KLF7, SPPL2A, ABCA9, MED23, PTGER3, TMOD2, PKIG, DOCK4, BRD10, SLMAP, SLC8A1, CHRDL2, ZNF350, TMEM131, MACF1, MAN1C1, ZNF609, MEF2A, GABRR2, CDH19, DDR2,
IPO8, RP11-885L14.1, CDC73, SCARA5, PLXNA4, RUFY3, NNT, AL590762.11, PAFAH1B1, WWC3, ARID4A, CCDC50, VIT, PRUNE2, RAPGEF2, NRXN3, RAB3GAP2, ARFGEF1, NECAB1, YPEL2, FBXO38, CHD9, ZDBF2, RP11-724O16.1, RAB22A,
FBXO11, CNTLN, STON1, TLE4, ARHGEF11, RASA1, WI2-89927D4.1, ATP10D, CTD-2265D6.2, GALK2, BMPR1A, DMD, DPYSL3, ZMIZ1, RGPD8, EMILIN2, CCSER2, ZNF41, FOXP2, GOLGA8N, POLK, SMYD1, A2M, TRIM9, ZEB2
